Organism: Xenopus tropicalis
Source: Alliance of Genome Resources disease annotations
Evidence codes: IEA electronic annotation

Associated genes (12):
- aqp2 (aquaporin 2): implicated via orthology, IEA based on AQP2 (Hsa), Aqp2 (Mmu) | marker via orthology, IEA based on Aqp2 (Rno)
- stim1 (stromal interaction molecule 1): implicated via orthology, IEA based on Stim1 (Rno)
- sirt1 (sirtuin 1): implicated via orthology, IEA based on Sirt1 (Mmu)
- slc4a4 (solute carrier family 4 member 4): implicated via orthology, IEA based on Slc4a4 (Rno)
- aqp3 (aquaporin 3 (Gill blood group)): implicated via orthology, IEA based on Aqp3 (Mmu)
- grn (granulin): implicated via orthology, IEA based on Grn (Mmu)
- avpr2 (arginine vasopressin receptor 2): implicated via orthology, IEA based on AVPR2 (Hsa), Avpr2 (Mmu)
- rnf40 (ring finger protein 40, E3 ubiquitin protein ligase): marker via orthology, IEA based on Rnf40 (Rno)
- uox (urate oxidase): implicated via orthology, IEA based on Uox (Mmu)
- clcnka (chloride channel protein ClC-Ka): implicated via orthology, IEA based on Clcnka (Mmu)
- scnn1a (sodium channel, non voltage gated 1 alpha subunit): implicated via orthology, IEA based on Scnn1a (Rno)
- aqp2l (aquaporin-2): marker via orthology, IEA based on Aqp2 (Rno) | implicated via orthology, IEA based on AQP2 (Hsa), Aqp2 (Mmu)

Disease: nephrogenic diabetes insipidus
A diabetes insipidus that is characterized by a complete or partial resistance of the kidneys to vasopressin (ADH).
Identifier: DOID:12387
Synonyms: acquired nephrogenic diabetes insipidus; ADH-Resistant Diabetes Insipidus; Congenital Nephrogenic Diabetes Insipidus; Diabetes Insipidus Renalis; NDI; vasopressin-resistant diabetes insipidus
Parent terms: is a kidney disease; is a diabetes insipidus
Child terms with annotated genes: X-linked nephrogenic diabetes insipidus (1); nephrogenic diabetes insipidus type 2 (2)
